Organism: Rattus norvegicus
Source: Alliance of Genome Resources disease annotations
Evidence codes: IEA electronic annotation

Associated genes (1):
- Usp45 (ubiquitin specific peptidase 45): implicated via orthology, IEA based on USP45 (Hsa), Usp45 (Mmu)

Disease: Leber congenital amaurosis 19
A Leber congenital amaurosis that has material basis in mutation in the USP45 gene on chromosome 6q16.
Identifier: DOID:0081169
Synonyms: LCA19
Parent terms: is a Leber congenital amaurosis
